# Reduced gamma-glutamyltransferase level

Organism: Homo sapiens
Source: Human Phenotype Ontology gene annotations

Decreased level of the enzyme gamma-glutamyltransferase (GGT). GGT is mainly present in kidney, liver, and pancreatic cells, but small amounts are present in other tissues.

Genes with this phenotype in their diseases (1):
- GGT1 (gamma-glutamyltransferase 1): gamma-glutamyl transpeptidase deficiency (OMIM:231950, 2/2)

Identifier: HP:0034445
Synonyms: Gamma-glutamyl transferase low in blood
Parent terms: is a Abnormal gamma-glutamyltransferase level
